Set: KRT19
Species: Homo sapiens
Database: Harmonizome dataset Pathway Commons Protein-Protein Interactions
Description: keratin 19, type I. The protein encoded by this gene is a member of the keratin family. The keratins are intermediate filament proteins responsible for the structural integrity of epithelial cells and are subdivided into cytokeratins and hair keratins. The type I cytokeratins consist of acidic proteins which are arranged in pairs of heterotypic keratin chains. Unlike its related family members, this smallest known acidic cytokeratin is not paired with a basic cytokeratin in epithelial cells. It is specifically expressed in the periderm, the transiently superficial layer that envelopes the developing epidermis. The type I cytokeratins are clustered in a region of chromosome 17q12-q21. [provided by RefSeq, Jul 2008] (NCBI Entrez Gene Database, 3880)
Link: http://www.ncbi.nlm.nih.gov/gene/3880
Set type: interacting protein
Association: protein-protein associations from low-throughput or high-throughput protein-protein interaction data
Measurement: association by data aggregation

Genes (959):
PSMD4, HSD17B4, PSMD12, ILF3, TXN, CORO1C, UCK2, MDN1, OTUB1, HMGA1, SRP14, GOLGA7, TUBA1B, DAGLB, RPS3, SERPINB12, IDH2, S100A8, KRT6A, DYNC1H1, TFAM, PPL, FKBP1A, MLEC, KDM1A,
RPS29, PRKAG2, MTREX, FUBP3, IST1, LARS1, YBX1, SNRPF, HSPH1, PPIL1, RPL35, ATP5F1C, RFC4, STK10, SDHB, HSPA1B, PHF5A, RPL37A, NPEPPS, BYSL, CHLSN, VTA1, CAMK2G, EWSR1, TPR,
THOC2, TMED9, PRKAA1, LMNA, CAVIN1, UBA52, PRRC2C, MACROD1, TMED10, FBXO22, TRAP1, GYS1, KRT5, EIF3I, MCM2, TYMS, DRG1, SMC1A, RPL19, DDX18, AAK1, DNM1L, PRKACA, SYNE1, PFKP,
KRT13, EIF4A1, MAPK8, PSMB1, HIP1R, SF3B1, HSP90AB1, NHERF1, PSMB2, PRKAB2, UBE2L3, RPS24, RAB1A, DCPH1, DDX5, RPL38, EEF1A2, PHB1, CNBP, HP1BP3, TRIP13, PPP1CA, EEA1, ZNF326, KRT17,
PTK2B, HNRNPA0, CALR, TUBB2A, RPL30, FN1, NPM1, GSK3A, CHCHD3, GOLGB1, PTGES3, NUP155, RTCB, UCHL5, MRE11, YES1, MACF1, DDOST, APRT, ESYT1, RRBP1, ACTB, SERBP1, RPL32, AP2A1,
CSE1L, RPS2, PSMD3, NOP2, PSMC4, APOE, SRM, VIM, STRAP, PSMD11, GP1BB, RPS13, APOB, UTRN, RPL6, RAVER1, TNPO2, CAD, OPA1, TGM3, PSMA1, PUS1, ERLIN1, HNRNPDL, EDC4,
HIP1, FARSB, CUL3, ARF1, RPL35A, IGF2R, RPL18, SRPK1, ARPC4, DDX6, PRMT1, GANAB, RPS6KA4, RBM3, KPNB1, SRSF9, PSMC6, CSNK2B, RPLP0, WDR1, RAB10, HNRNPUL1, AZI2, PDIA4, RPS16,
UBR4, KLB, DMD, SEC23A, VCAM1, PRDX2, CHMP2A, NAT10, PCK2, DSP, UBAP2L, RPS7, ACTL6A, SUB1, VDAC2, KHSRP, PRDX3, RCC2, CIRBP, SAR1B, DDR1, MELK, SNRPD2, ABCF1, EEF2,
PNN, TUBB6, ANKRD17, PSMC1, TUBG1, NSUN2, RPS27, IPO5, TUBA4A, ATXN2L, KRT16, XPO1, PRKCD, PSMA7, ANXA1, ARHGAP1, TOMM34, SNRNP70, GLRX3, RPSA, HADHA, ITGA4, EPN1, PSMA2, IDH1,
FLII, RAF1, IGF2BP3, H1-10, TUBB4B, TOP1, PGK1, RAC2, DYNLL1, CDK3, MRPL39, H1-4, TUFM, PSMA4, DGCR6L, ARG1, PPT1, MAGOH, JUP, DNAJC7, TUBB3, DDX3X, IDS, RAD50, SF3B2,
YWHAB, DEPP1, COPE, RAP1B, EIF3H, ALDH18A1, ACOX1, HK2, COPB2, KRT6B, MAPRE1, TAGLN2, CNDP2, DHX29, PPIA, EMD, SSRP1, CTTN, ITGA5, EXOSC10, MET, IMMT, EIF2S1, RPL8, SCRIB,
EGFR, GAPDH, STOM, STON2, FANCG, LSM3, MACROH2A1, RPL21, AARS1, SNRPE, KRT10, TCERG1, GRWD1, GOLGA2, CHMP4B, PPP2R2D, MAP3K11, ATAD3A, DTD1, HSP90B1, DSG1, COPA, RPL12, HNRNPA1, TRIM28,
RPL3, GTF3C4, GEMIN5, STK4, RPS9, KRT18, STIP1, SLC2A1, EIF3B, PI4KA, CAMK2D, ALB, ACTN1, KRT73, CD2AP, KRT14, SRSF1, SACK1H, SPR, ACOT8, ECPAS, NUCLEOLIN, ULK3, MIF, IGF2BP1,
UTP18, CDC73, RPL11, ACTR3, SMCHD1, KARS1, YBEY, CLTC, AFDN, SURF4, ACTR2, INPPL1, ALDOC, IGF2BP2, UBC, PIGK, HNRNPC, SUMO1, TMX1, ATIC, RAP2B, PDPK1, CAND1, VARS1, PCBP1,
PDCD6, MAP4, KRT15, HNRNPH3, LIMA1, PKN2, SCAP, TARS1, AP2B1, TPM1, PSMD13, PSME3, HSP90AA1, POLR1A, PPP1CC, HNRNPUL2, ALYREF, GSTP1, PUM1, RPS14, RAB7A, YWHAQ, KRT77, MDM2, ILF2,
UBL5, PMVK, ANXA2, CYCS, GTF2B, RPL4, PSMC2, TTC9C, HSPA5, U2AF2, PRKDC, GALK1, GART, DNAJC10, RSL1D1, SLC3A2, SMARCA5, ATP2A2, CACYBP, TANK, HNRNPF, PRPF8, PPIH, RARS1, USHBP1,
DSC1, DECR1, PSMC3, HEBP2, HADHB, COPB1, VCP, TCP1, SMC4, KRT78, G6PD, ELAVL1, YTHDF2, CFL1, IPO7, NOP56, HBA2, CDK1, H3-4, CAPRIN1, ABCD3, HEBP1, PDHA1, RPS6KA1, GEMIN4,
APEX1, CLTA, EIF3A, SDHA, ACP1, CKAP4, PPID, PABPC1, KRT7, UBXN1, KYNU, HDAC1, CLTCL1, TP53BP1, PTBP1, RPS18, EEF1B2, FBL, RPL31, HSPA9, BUB3, SRI, EIF4H, DHX30, GTF2I,
PYGB, SNRPA1, RPS10, COL8A1, TUBA1C, SSBP1, ATP5F1B, QARS, IARS1, RPS3A, HUWE1, PRKAG1, CS, CCT5, DDX21, RPL26, MYL6, ENO1, NAA15, RPL14, PDIA3, HNRNPAB, PFN1, TRIM25, MRPS23,
TPI1, HNRNPA2B1, CCT4, SARS1, VPS35, RPS26, LONP1, MYH9, DHX9, HACD3, GAK, RPS5, SNRPD3, SF3A1, S100A9, AGRN, RPS6KA3, XRCC6, WDR36, SLC25A5, GSTK1, HMGB2, ALDOA, DCD, RANBP2,
RPS4X, IGHG1, SYK, ARL2, PIM1, HRNR, DDX42, GNL3, NUP93, MRPL43, ZYX, PRPF19, ATP5ME, NUP188, AURKB, H4C6, PPP2R1A, LDHA, PLCB3, TOP2A, HSPE1, BOLA2, ITSN2, SF3B4, RPL7,
RPS12, NME1, AURKA, TIMM44, DDX39B, SPTBN1, UBE2NL, FLOT1, MAPK11, RPS21, AP2S1, GARS1, RPL13, YARS1, ACLY, ACAD9, DAZAP1, GNB1L, MAP1B, MCM7, EPRS1, HNRNPL, FER, RPL22, UPF1,
LYZ, CCT3, CCT8, ESD, NAPA, EIF4G1, ACAA1, ZNF638, NUP214, FKBP4, LARP4B, EIF3D, RPS8, CDK2, DNM2, VAPA, PTPN11, KRT8, MTHFD1, CALCOCO2, RPA1, NUDC, SIK2, NIP7, SF1,
CCT2, RPL13A, PUF60, PCBP2, HNRNPM, RPL10A, CAPZA1, PAICS, HNRNPU, POU5F1, LAMB2, RBBP7, RPN1, RAC1, PCM1, SYNCRIP, ZNFX1, SUMO2, RPL27, RPL7A, YWHAE, ACACA, SNRNP40, GRB2, NAA38,
PES1, TNK2, DARS1, CNOT1, PSMC5, EBNA1BP2, SIK3, INPP4B, MATR3, DLAT, HSPB1, DYNC1LI2, SART3, MSH6, AIMP1, HDAC6, CTSD, XRN2, RPL24, RPS6, AK2, USP6, PSMD6, FLNB, P4HB,
IQGAP1, PPA1, DDX20, EZR, MVP, SUMO3, CLIC1, GPRC5A, EIF3C, EIF4E, RAB35, KPNA2, FUS, MARK3, MED14, ABAT, TTN, RPS20, NUP210, EEF1A1, STMN1, EIF4G3, PSMD2, MEMO1, TTLL12,
RBMX, HDHD5, DYNC1I2, HSPA4, LARP1, ARF5, HNRNPA3, CCT7, KRT1, RBM14, PARP1, TNPO1, PSMB4, EIF3L, ETF1, ARFGEF2, UGDH, NIF3L1, LMNB1, SRC, NONO, FLG2, VPS45, EPS15L1, MCM5,
SNRNP200, SFI1, APC, SRSF6, CRK, IKBKE, SND1, TIAL1, PLEKHA5, RPS11, PRDX1, PRXL2A, PIN1, MARS1, RPL5, LRRC59, HEATR1, ARPC3, MARK1, MAPK14, RPS25, PRPF4, HGS, MRTO4, SEPTIN7,
PSMA5, PTPN23, NQO2, PAFAH1B3, RPN2, CHD4, FARSA, RPL27A, PRDX6, LGALS3BP, ABCE1, ACSM3, TGM2, MRPL19, NTPCR, GNAI3, GCN1, PRKAR2A, UBE2M, LYPLA2, EPPK1, SDCBP, MYBBP1A, PGAM5, ETFA,
HMGB1, CAPN1, GOT1, STAT5B, NDUFS1, DYNC1LI1, SIN3A, NSDHL, ASAH1, PRPF6, MBNL1, RPL10, XPO5, TUBB, FLNA, NUDT21, KRT2, SF3B3, MAPK1, USP32, TUBA1A, RACK1, DHX15, KIDINS220, TBK1,
RPS19, RPS28, RUVBL2, PRKCSH, BZW1, DNMT1, DIAPH1, HNRNPH1, VDAC1, MYH10, CCAR1, ARCN1, TUBB1, FLNC, GMPS, MDH2, RPL18A, BMP2K, PRKAA2, PSMA6, ACAT1, PHB2, ALDH3A2, CSNK2A1, YWHAG,
PDCD6IP, SMC2, DNAJC13, RPL17, HBE1, EIF4G2, ACO2, DHX16, CTSH, FERMT2, EEF1D, HBG2, MARK2, CAT, CAPNS1, TMED2, ABI2, EXOC8, DDB1, HNRNPD, AP3D1, PDCD10, CCT6A, BCAP31, MCM4,
FASN, PSMD1, TNK1, HBZ, NDUFA2, PDHB, PRKAB1, EIF3F, ANP32A, TMPO, NUMA1, MYO18A, HSD17B10, HIGD1A, RAP2C, VAMP8, SGPL1, ATP5F1A, S100A7, RANGAP1, ADAMTSL4, PHGDH, RPS23, KRT9, HBG1,
HTATSF1, BLVRB, EIF3E, EIF3K, FIS1, PIK3R2, ASNS, PABPC4, VCL, G3BP1, NACA, HNRNPK, TBKBP1, STK33, EFTUD2, PNP, TFG, SFPQ, DDX1, RPL23A, GPI, HSPD1, LGALS1, NUAK1, RANBP1,
AHNAK, COPG1, FAM107A, STAU1, ERP44, AP2M1, ACTC1, OXSR1, PKLR, DLST, SHMT2, COASY, PYCR1, SPTAN1, SRP9, H2BC13, QKI, LYPLA1, PPP1CB, YBX3, CDC5L, MOGS, DBN1, H1-1, MARK4,
SNRPB2, RPS6KA6, CPSF7, RPLP1, TBC1D15, TNIK, YWHAZ, PFDN2, EIF3G, STK3, PGM2, LRPPRC, AKR7A2, EEF1G, HNRNPR, CAMKK2, TUBA3C, SMARCA4, NAP1L1, ANP32B, RAN, VASP, CDK5, SNX3, FAM120A,
RBM4, RPL15, FERMT3, SLIRP, FUBP1, NME2, PCMT1, HYOU1, EPS15, XRCC5, CRKL, RPS15A, CCNT1, CSNK1A1, LRRC47, DDX17, HSPA8, PFKL, PRMT5, BAG3, TKT, NQO1, PSMD9, NDUFS3, PLEC,
RCC1, PICALM, SEC24C, PKN1, SNRPD1, CBX3, KIF2C, PKM, GSK3B, SQSTM1, PAN2, RPL23, KRT80, RUVBL1, ITGB4, AIMP2, DST, PRPF3, ACTN4, TARDBP, POLR1C, GSN, KTN1, EED, SEC22B,
CAMK1D, EIF4A3, FSCN1, PRKCA, CBL, SEC31A, KRT4, CAPZB, ANKHD1
